# Single cell expression cluster 2: Cerebellar granular cells - Neuronal signaling

Organism: Homo sapiens
Source: Human Protein Atlas

Genes (130):
- ACTL6B (actin like 6B)
- ADAM22 (ADAM metallopeptidase domain 22)
- ADAMTS18 (ADAM metallopeptidase with thrombospondin type 1 motif 18)
- ADGRL1 (adhesion G protein-coupled receptor L1)
- AKAIN1 (A-kinase anchor inhibitor 1)
- ALS2 (alsin Rho guanine nucleotide exchange factor ALS2)
- ANKRD36 (ankyrin repeat domain 36)
- BARHL1 (BarH like homeobox 1)
- BDKRB2 (bradykinin receptor B2)
- BRSK2 (BR serine/threonine kinase 2)
- CA11 (carbonic anhydrase 11 (inactive))
- CADPS2 (calcium dependent secretion activator 2)
- CALN1 (calneuron 1)
- CATSPERQ (catsper channel auxiliary subunit theta)
- CBLN1 (cerebellin 1 precursor)
- CBLN3 (cerebellin 3 precursor)
- CCDC175 (coiled-coil domain containing 175)
- CDH10 (cadherin 10)
- CDH18 (cadherin 18)
- CDH22 (cadherin 22)
- CHN2 (chimerin 2)
- CHRD (chordin)
- CLEC4G (C-type lectin domain family 4 member G)
- CLIP3 (CAP-Gly domain containing linker protein 3)
- CLVS2 (clavesin 2)
- CNTN1 (contactin 1)
- CNTN6 (contactin 6)
- CRHR1 (corticotropin releasing hormone receptor 1)
- CRYM (crystallin mu)
- DISP2 (dispatched RND transporter family member 2)
- DNM1 (dynamin 1)
- DUSP8 (dual specificity phosphatase 8)
- ELAVL3 (ELAV like RNA binding protein 3)
- EN2 (engrailed homeobox 2)
- ETV1 (ETS variant transcription factor 1)
- FAM131B (family with sequence similarity 131 member B)
- FAT2 (FAT atypical cadherin 2)
- FBXO41 (F-box protein 41)
- FGF14 (fibroblast growth factor 14)
- FGF3 (fibroblast growth factor 3)
- FSTL5 (follistatin like 5)
- GABRA6 (gamma-aminobutyric acid type A receptor subunit alpha6)
- GABRB2 (gamma-aminobutyric acid type A receptor subunit beta2)
- GABRD (gamma-aminobutyric acid type A receptor subunit delta)
- GALNT9 (polypeptide N-acetylgalactosaminyltransferase 9)
- GLCE (glucuronic acid epimerase)
- GPR135 (G protein-coupled receptor 135)
- GRIK2 (glutamate ionotropic receptor kainate type subunit 2)
- GRM4 (glutamate metabotropic receptor 4)
- HECTD4 (HECT domain E3 ubiquitin protein ligase 4)
- HPCAL4 (hippocalcin like 4)
- JMJD7 (jumonji domain containing 7)
- JPH3 (junctophilin 3)
- KBTBD11 (kelch repeat and BTB domain containing 11)
- KCNA1 (potassium voltage-gated channel subfamily A member 1)
- KCND2 (potassium voltage-gated channel subfamily D member 2)
- KCND3 (potassium voltage-gated channel subfamily D member 3)
- KCNJ12 (potassium inwardly rectifying channel subfamily J member 12)
- KCNK12 (potassium two pore domain channel subfamily K member 12)
- KCNK9 (potassium two pore domain channel subfamily K member 9)
- KCNQ2 (potassium voltage-gated channel subfamily Q member 2)
- KIF5C (kinesin family member 5C)
- KIFC2 (kinesin family member C2)
- KRT31 (keratin 31)
- LZTS3 (leucine zipper tumor suppressor family member 3)
- MAP3K10 (mitogen-activated protein kinase kinase kinase 10)
- MAPK8IP2 (mitogen-activated protein kinase 8 interacting protein 2)
- MDGA1 (MAM domain containing glycosylphosphatidylinositol anchor 1)
- MMP24 (matrix metallopeptidase 24)
- MSRA (methionine sulfoxide reductase A)
- MTCL1 (microtubule crosslinking factor 1)
- MYZAP (myocardial zonula adherens protein)
- NRXN1 (neurexin 1)
- NUP85 (nucleoporin 85)
- OLFM3 (olfactomedin 3)
- OR52A1 (olfactory receptor family 52 subfamily A member 1)
- PDE1A (phosphodiesterase 1A)
- PHYHIP (phytanoyl-CoA 2-hydroxylase interacting protein)
- PLA2G4B (phospholipase A2 group IVB)
- PPFIA4 (PPFI scaffold protein A4)
- PRAG1 (PEAK1 related, kinase-activating pseudokinase 1)
- PRR35 (proline rich 35)
- PRR36 (proline rich 36)
- PRRT2 (proline rich transmembrane protein 2)
- PRSS51 (serine protease 51)
- PTCHD1 (patched domain containing 1)
- RAB37 (RAB37, member RAS oncogene family)
- RALYL (RALY RNA binding protein like)
- RBFOX3 (RNA binding fox-1 homolog 3)
- RELN (reelin)
- RGS11 (regulator of G protein signaling 11)
- RIMS1 (regulating synaptic membrane exocytosis 1)
- RIT2 (Ras like without CAAX 2)
- RNF103 (ring finger protein 103)
- RTN4R (reticulon 4 receptor)
- SCN2A (sodium voltage-gated channel alpha subunit 2)
- SCRN1 (secernin 1)
- SEMA7A (semaphorin 7A (JohnMiltonHagen blood group))
- SH3GL2 (SH3 domain containing GRB2 like 2, endophilin A1)
- SHF (Src homology 2 domain containing F)
- SLC6A7 (solute carrier family 6 member 7)
- SLC8A2 (solute carrier family 8 member A2)
- SLITRK4 (SLIT and NTRK like family member 4)
- SPIN3 (spindlin family member 3)
- STRC (stereocilin)
- STX1B (syntaxin 1B)
- SYN1 (synapsin I)
- SYT12 (synaptotagmin 12)
- SYT9 (synaptotagmin 9)
- TAFA5 (TAFA chemokine like family member 5)
- TBC1D24 (TBC1 domain family member 24)
- TIAM1 (TIAM Rac1 associated GEF 1)
- TLE2 (TLE family member 2, transcriptional corepressor)
- TLX3 (T cell leukemia homeobox 3)
- TMEM151B (transmembrane protein 151B)
- TMEM178A (transmembrane protein 178A)
- TMEM266 (transmembrane protein 266)
- TUBB4A (tubulin beta 4A class IVa)
- UNC13C (unc-13 homolog C)
- UNCX (UNC homeobox)
- VSNL1 (visinin like 1)
- WSCD2 (WSC domain sialate O sulfotransferase 2)
- XKR7 (XK related 7)
- ZBTB18 (zinc finger and BTB domain containing 18)
- ZIC2 (Zic family zinc finger 2)
- ZIC4 (Zic family zinc finger 4)
- ZIC5 (Zic family zinc finger 5)
- ZNF112 (zinc finger protein 112)
- ZNF385D (zinc finger protein 385D)
- ZP2 (zona pellucida glycoprotein 2)
